Gene set: Alveolar soft part sarcoma
Species: Homo sapiens
Database: Enrichr library Rare Diseases AutoRIF Gene Lists
Set type: genes associated with a disease
Resource: https://amp.pharm.mssm.edu/geneshot/

Genes (165):
LARS1, MYF6, ADAM9, SSX1, BRAF, FUS, APC, MYF5, EGFR, MYOG, MDK, CRP, HMOX1, NONO, MKI67, NME1, ECM1, CDKN1A, CCS, TSC2, ERG, SRC, ABCB1, CTSK, CCL4,
TFEC, CD34, CYP17A1, BCR, SS18, TPM3, PTER, CHUK, SRI, AMACR, HMGA2, UPP1, POSTN, FLT1, RAD51D, NGF, RHO, ASS1, BCL2, STS, OSCAR, TSC1, MTOR, CD4, ANO1,
TEAD4, COIL, CGA, CLTC, POR, PCSK1, RET, KY, PDK1, VEGFA, BSG, SSX2, FBXO32, MYCN, CREB3L2, SMARCB1, TTPA, SMAD3, ASPA, PGP, HGF, PAX6, NES, PAX7, EWSR1,
SOX10, NMB, CREB3L1, BAX, TNF, STAT6, ACD, BAD, ALK, SIRT1, FLI1, ANGPTL2, IGFBP1, BORA, EZH2, SFPQ, PMS1, TFE3, PSMC2, NTRK3, MDM2, ADM, CPM, ETV6, IGF1R,
TRIM63, GAN, PDPN, TERT, PRL, CLMP, REN, EFS, KIF11, FAS, DVL2, PAX8, HDC, XPO1, CD86, CTLA4, NEBL, SRF, BIRC5, PRCC, NTSR2, CD163, POLE, RAN, ARHGDIA,
CD14, LAT, PDGFRB, PSMA4, TLE5, KIT, CD68, MLH1, KDR, TLE1, GPNMB, CD80, CTNNB1, TCF3, CDC6, TFEB, NODAL, CTAG1B, GFAP, CTNS, COG8, MITF, PDGFB, CD274, COL1A1,
HIF1A, ASPSCR1, MYOD1, C3, TP53, CXCL12, JAZF1, MYC, MAL, MUC4, PAX3, MSH2, PRPH, EPCAM, CDK4
